Organism: Mus musculus (genes given as human orthologs)
Source: Harmonizome dataset MPO Gene-Phenotype Associations
Set type: phenotype
Association: gene-phenotype associations from phenotyping studies of knockout mice
Measurement: association by various assays depending on phenotype

Genes (14):
MYB, E2F4, LIG1, HEPH, EXOC6, MYO1C, PRKAG1, TSPAN33, SCARB1, SPTA1, BLM, CDK5RAP2, KCNN4, KIT

Set: macrocytosis
condition in which erythrocytes are larger than normal in size (Mammalian Phenotype Ontology, MP_0000248)
Link: http://www.informatics.jax.org/searches/Phat.cgi?id=MP:0000248
